Organism: Rattus norvegicus
Source: Gene Ontology annotations
Aspect: biological process
Evidence codes: IEA electronic annotation; IEP expression pattern; ISO sequence orthology; ISS sequence or structural similarity; TAS traceable author statement

Genes annotated directly (8):
- Ank2 (ankyrin 2): involved in, IEP PMID:16687515
- Cd9 (CD9 molecule): involved in, ISS; IEA; ISO
- Cntnap1 (contactin associated protein 1): involved in, TAS PMID:19166515; ISS; ISO
- Epb41l3 (erythrocyte membrane protein band 4.1-like 3): involved in, ISO
- Gnpat (glyceronephosphate O-acyltransferase): acts upstream of or within, ISO
- Nfasc (neurofascin): acts upstream of or within, ISO
- Pmp22 (peripheral myelin protein 22): acts upstream of or within, ISO
- Ugt8 (UDP glycosyltransferase 8): involved in, IEA; ISO

GO term: paranodal junction assembly
Formation of the junction between an axon and the glial cell that forms the myelin sheath. Paranodal junctions form at each paranode, i.e. at the ends of the unmyelinated nodes of Ranvier.
Identifier: GO:0030913
Synonyms: paranodal axoglial junction formation; paranodal junction biosynthesis; paranodal junction formation
Parent terms: is a cell-cell junction assembly; is a cellular component assembly involved in morphogenesis; part of myelin assembly
